NCOA5
Homo sapiens, miEAA, miRTarBase mature

microRNAs (8):
- hsa-miR-6813-3p
- hsa-miR-212-5p
- hsa-miR-24-3p
- hsa-miR-4756-3p
- hsa-miR-8057
- hsa-miR-4284
- hsa-let-7b-5p
- hsa-miR-3919
